Organism: Mus musculus (genes given as human orthologs)
Source: Harmonizome dataset ENCODE Histone Modification Site Profiles
Set type: histone modification site profile
Association: gene-histone modification site profile associations by modification of histone near gene in cell line
Measurement: histone DNA-binding by ChIP-seq

Genes (1839):
TUBA1B, SNRK, BTG2, SAP18, OXSM, GTPBP2, KIAA1143, HELZ, GCA, DYDC2, FRAT1, DROSHA, VDAC1, STYX, RNASE1, VPS53, SGSM3, HAAO, ERAL1, F8A1, MYCBP2, CDC42SE1, PRKAB2, YTHDF3, IL4,
ATL2, SLC29A1, PPP1R13B, SLC44A2, PPAN, TBCC, HSPBP1, C9orf43, CHAF1A, CHD3, PHF7, PES1, RCN3, BTBD2, IFT172, ANKRD44, BOLA3, GID4, DCAF7, CDC42BPA, SLC25A24, USP32, NFE2, IL40, OR51M1,
ABCB7, AMMECR1, UNK, ANAPC11, RAP2A, CDCA7L, ACSL4, LTB4R, PAFAH1B2, MAP2K4, SAMD8, CYTH1, PIK3CG, SESN3, ALG9, NR4A2, MACIR, ENO3, ACP5, ST13, MEF2D, NRGN, TAF15, UTP14C, GPCPD1,
ENPP4, STAT3, DHRS11, LTB, DPH3, AKAP11, CYB5R4, ZMIZ2, KIF11, ITM2B, SRBD1, AP1G2, CEP83, LGALS1, APPBP2, LRIG2, RHOBTB2, FAM156A, PIGA, PPCDC, HNRNPA0, SYNJ2, CFI, TEC, KRI1,
GDF9, ARL4D, PPIL1, PCBP2, PSMC3, MED17, PSME3IP1, ATF1, DUSP7, C3AR1, VEZF1, PKM, SIGLEC5, MAPK6, SLC4A1, RAP1A, ALYREF, CCND3, ALDH3A2, KATNAL1, PIAS2, NDC80, GPBP1L1, CEP295, DUSP1,
RABGGTA, QSOX1, TMEM123, PSMB8, TXNDC17, CCNL2, SNORD73A, PPP1R3F, SPATS2, TRIM16, RP9, LRP10, OAZ2, DTYMK, BDP1, SPC24, MID1IP1, PGAM1, CASC3, SGF29, P2RY1, TOPBP1, DCAKD, KRCC1, MRPS30,
C6orf141, ABCC10, TNRC6A, PDIA2, IRGM, UBR2, MED6, CANX, TRIM11, PYROXD2, XRN1, BRD4, TMBIM6, TTC3, RP2, U2AF1, IP6K1, N4BP2, FOXK2, SIPA1, NCAPH2, SH2D4B, PBDC1, GEMIN2, KANK2,
RNF2, ZER1, USP24, TESMIN, CERS5, MBNL1, NUP98, ZNF717, CHURC1, UTP18, ARCN1, MFSD6, KCTD5, IL13, EXTL3, CENPF, STX7, CDCA2, SETDB2, CRISP2, BRWD3, MED14, HAUS3, SMS, RNF214,
PANX3, TMF1, LYST, SGCA, KIF18A, SLC39A2, MIR16-2, SP2, SKP2, SNW1, USP3, LYSET, IRF9, FGFBP3, ZBTB32, PKMYT1, GNB1, APOL2, C19orf38, TMEM150B, GHDC, DVL2, GTF2H5, GANAB, DNAAF2,
DAG1, SPRYD7, HPDL, GID8, HAGH, CEBPG, ASTE1, PPP2R5A, ZFP62, FTH1, TM9SF2, LIN7C, MKLN1, ATP6V0A1, MARCHF2, MBD2, YWHAH, NIPA2, UAP1, RGCC, PEAK1, NGLY1, TAPT1, JAK1, PRDX3,
UTY, LYRM1, XPO4, KCNN4, ST6GALNAC5, LGALS3, UBE2I, MOSMO, DLEU2, HINT1, SLF2, GPAT4, RBM25, ERGIC1, AFF1, IRF2BPL, BTBD9, GEMIN8, XPO5, SEPTIN4, C9orf72, MMS19, TSPO2, SMAP1, E2F8,
ARHGEF40, PTDSS2, SAT2, COPS4, AP1S2, PPP3CB, ACSL3, PF4, CEP72, NCKIPSD, GOLT1B, DYRK1A, ZNF609, KDM4D, SH3GLB1, ANTKMT, TPK1, IL3, RADX, HDLBP, CTNNA1, ANO10, GUSB, AGTRAP, PHLDA3,
GAL3ST2, OSM, VPS45, NAPEPLD, C11orf91, ANP32B, CYP4B1, CIC, SLC25A30, ARHGAP23, ALAD, PITPNC1, PDCD1LG2, MOAP1, SCNM1, SNHG5, NRROS, MINPP1, TSGA10, IL9R, FUNDC1, MGAT1, DNAJC13, GRK5, PKLR,
AQP9, GRINA, ANKRD28, NEU3, CNPY2, SAV1, BUD13, GTF3C4, PALS1, SIVA1, KCTD2, INTS5, SPTB, COPG2, STRN, GAPT, BEX4, EIF3H, REM2, ESAM, PRDX1, SERPINB1, UBE2Q2, TRIT1, SSMEM1,
RC3H1, ZBTB18, H2AC4, SNORD4A, RMDN1, PSMC6, MINK1, NOXO1, H2AC11, DUS1L, VCPKMT, FAM76B, RNF157, TRIM7, SOD2, PRKD3, CCDC88A, TGM1, CIPC, ARHGAP12, ADNP2, CPNE3, ICAM2, RANBP3, TET2,
SUMO2, RTN3, MRPL10, GP1BA, SLC34A3, POLR3D, CREG1, CEP76, ASB13, LY6G6F, E2F4, BMI1, IL6, GGA2, ZNF395, SLAMF6, CNOT4, TRAPPC13, HYCC2, CLDN15, CENATAC, SIX2, NDUFAF7, CLK2, SHLD2,
MYO18A, CCDC117, LILRB3, RNF180, RHOF, PDE6A, HBG2, IQGAP1, TMEM242, SMC2, CHMP1A, ZNF341, TUBA1A, CHN1, UBTD2, PLIN3, MAN2A1, USP6NL, TLCD4, CCT2, FOXRED1, SEC24C, HBS1L, P2RY14, POLR3GL,
PRPSAP2, TMEM95, RALGAPA2, CLCN7, NR1D2, OGA, PRG2, B4GALT3, PCNT, FARS2, TMEM209, SUV39H1, LEO1, PNN, CCDC18, ZNF426, PITRM1, AGPAT1, LSM12, TBC1D31, PSIP1, OXSR1, XKR9, SMYD5, PANK4,
MARCHF8, TMPPE, MUC13, NARF, SCRN2, CCDC85B, BBS9, BLMH, ST3GAL4, PLEKHS1, GZF1, POLI, DOCK8, GPR179, RGS1, UBE2M, EIF1, ABHD5, ISOC1, PNPT1, ZNF276, ZNF541, NKTR, RHOT2, HMMR,
MTMR3, BTF3L4, MSH5, SLC25A44, CMTR1, INKA2, AMD1P2, CENPQ, RNF181, SLC22A4, CCDC92, LRRFIP2, YPEL5, TBL1X, UGCG, BICD1, ADGRE4P, CENPU, SH3KBP1, ATRX, PWWP2A, CHST10, CHCHD1, BAP1, ANXA7,
SSU72, ZNF839, PDE9A, SNORD17, PMF1, SANBR, DKC1, CDC5L, AIFM2, SDHAF2, LTAP1, CD180, EML4, RCN2, RAB3D, TTYH2, ATG4B, NIPA1, ERCC6, AHCTF1, GMPPB, ZNF317, DUS4L, SGCB, EIF4G2,
ABCB4, ACSL5, ZNF592, HMGB3, RHAG, CNOT3, NCK1, ULK4, TMCC1, PORCN, TMEM237, PNPO, MXRA8, POGZ, NR3C1, AKNAD1, NAP1L1, ST7L, GPR82, EMC6, PIK3IP1, TMEM165, LGALS3BP, STIMATE, RPL3L,
LDLR, ACTR2, STXBP4, HCFC2, ADAMTS6, OSBPL8, PARD6G, SNORD7, SAPCD2, NUPR1, LYSMD1, BTNL9, SYNGR1, USP11, DNAJA4, DENND2C, EXOC1, PREPL, GIGYF2, TRMT1L, IGFBP6, ZC3H13, WDR70, SLBP, CRLF3,
CRYBA4, PPWD1, DEPDC5, HEMGN, HSPB9, CAPN2, LMNA, DNASE1L1, MSANTD2, DONSON, SPATA1, CLINT1, VMA12, SEC22C, ZNF438, HECW1, GNG2, PRCC, RCBTB2, ALG13, PSEN1, SAMSN1, ECD, KIAA0232, ANXA2,
COX17, CHD8, CTBP1, POLD2, ACOT7, KAT6B, PAPSS1, UQCRC2, CCR2, MINDY2, FAM117A, ZNF266, RRM2B, GEN1, PLAA, TRIM10, SLC25A42, JAK2, IPO11, CA1, TRIM37, KIF1C, PROS1, SELENOT, ZNF560,
KHDC4, GPRASP1, DENND10, FAM133B, GRIPAP1, BCLAF3, BKGD, USP4, PIP4K2A, MATCAP2, SLFN14, SLC7A11, SLC30A10, RCN1, CTSB, CFAP36, MTDH, GRK2, PPIP5K2, CD3E, CYB5R3, NXPE2, MRPL58, ACOT6, TBCA,
CSK, SVIP, RALGAPA1, RNF19A, LRR1, COX11, VMO1, UBTD1, RNF17, CSF2RB, FBXO34, PTGES3, SMAD6, ORC2, RPL36A, TEX19, PURA, PAQR7, ACYP1, CPSF7, CCRL2, ATR, SELENBP1, H3-5, KIF18B,
ANKRD12, CHAC2, FLVCR1, DDX3Y, SNORD42B, NUP160, CWC15, SMG6, EZR, SNORD82, PHTF2, PACSIN2, GLMN, ELP5, KCNAB3, NDUFB10, CASP7, EP400, POT1, PKD1, DAP, UBAP1, SMTNL2, AVPI1, SF3A1,
UBASH3A, SLC40A1, ITFG1, SERBP1, TMEM87A, GLB1, KLHL11, MTCP1, CAB39L, TGM2, JPX, METTL3, DNAJB3P, SENP8, SUPT4H1, ATRIP, LY6E, POLH, UCHL3, USP10, VPS37C, FKBP5, ROPN1L, H2AC21, MLST8,
GEMIN5, YJU2, ZNF865, RHEB, TLCD5, SPATC1, CCDC120, GLTPD2, RPAP2, RNF187, TNPO3, SCAMP4, NDC1, POLDIP2, YWHAZ, PTGDR2, RAB11FIP1, AQP8, B2M, PCM1, YWHAQ, OTUD7B, GLA, H2BC9, EPOR,
XDH, SLFN13, CPNE7, RBM41, COLEC11, MAPRE3, KPNA1, SNX1, TOP2A, SSR1, H3C4, STK3, TST, EML3, PUM1, NDRG2, C21orf91, ITGB7, SNRNP70, ALPK3, C1GALT1, MKI67, PDP2, STRADB, PUS10,
ME1, UBAP2L, HNRNPM, ENGASE, UBE2Z, RNASE6, MAP1S, ZFYVE1, RPS6KB1, ZNF148, GPSM3, AKAP7, SLC25A36, IL10RA, SPTSSA, RPS27, RANBP2, MPG, NADK, PSMA6, LRP12, VPS72, DUSP16, NDFIP2, TP53BP2,
VAPA, MPP1, NAV1, MIR15B, ZNF750, MED4, PHKB, CBX1, SAPCD1, USPL1, DMTF1, NUDCD2, BBS4, VDAC2, RRP8, TMEM177, RPRD1B, XPR1, SMURF2, SERPINB9, REC114, MRPL57, TRAK2, RRAS, TCEAL9,
POMT2, SPDYA, TIPE1, TNFSF9, ST7, FN3K, DOK3, DENND6A, PCK2, ADD1, SYPL1, CNOT6, ZNF182, URB1, RANGAP1, PPP1R3E, CD7, OXNAD1, P2RX1, PRMT6, BNIP3L, BCL2L13, PSMD12, BOLA1, ALKBH8,
COG5, POLG2, HNRNPH1, PIK3R6, FBF1, RAB1A, SYAP1, RAD23A, PPP4R1, TMEM221, USP14, DICER1, KRAS, S100A4, NOX1, PIGP, CYP17A1, LMBRD2, WNK4, SWT1, SPN, MTFMT, ARHGAP25, ARAF, CCDC66,
BNIP2, DCUN1D3, TMUB2, LRRC46, LRRC25, TMEM63B, CDKN2C, PPP2R5E, AXIN1, PCNX4, MRE11, CAMSAP3, VPS35, ZBTB41, NIBAN1, ADPGK, PIK3CB, DHX40, ST6GALNAC3, UBXN6, ZNF638, SNORA28, RACGAP1, CCDC112, PUF60,
SRF, NRF1, IRGQ, DIAPH1, AK1, CCDC157, WTAP, NDUFB3, RGS18, LMO2, DERL1, MTA3, RNF115, KLF1, SEC24A, GOLPH3L, HACD3, ZMYM4, MIA2, KAT6A, EDC3, UMPS, TUBB3, GFER, YIPF3,
ALG6, USP28, RTCA, MTMR2, P4HA1, PGAP6, STMN1, ACAT2, SOCS4, KDM5C, SPCS1, P4HA2, PTPRA, ATG4D, BYSL, CCT3, SIAE, ILRUN, AIRN, LIN9, PDCD2, KAT7, MIR146B, MIRLET7I, LETM1,
C11orf24, ANAPC15, ZPBP2, TRAF3, BCL2L15, MAPK14, YIPF4, BTNL10P, RNF40, MIPEP, GRHL1, ZNF385A, ACKR1, ALKBH1, ITPK1, TBXAS1, BRAF, RPL30, SPA17, CD274, MED11, PNPLA8, POLR3C, NUDT9, GK5,
PPM1A, HACL1, ARHGAP39, HBE1, B4GALT1, MRPL55, RAG1, RAB28, TOR1AIP1, C2CD2L, AQR, SPNS3, SNORD42A, DNAJB9, HEXA, ACOX1, MACO1, GNAT2, LMF1, TULP3, PIBF1, TRAF4, DIPK2A, RUNX1, REC8,
DIS3, NUMB, HNRNPH2, ETF1, PMM1, KAT2A, ENDOV, IBA57, TMEM168, CPOX, NEPNP, BCAS2, PJA2, ACER1, RPRD2, NAALADL1, PTTG1IP, MMP27, SUPT6H, ZNF652, CLDN6, SHPRH, HYLS1, UBE2K, TRIOBP,
MSH2, DENND1B, GPHN, MPP3, SRR, FADS3, HEATR1, POLD3, SAMD4B, PI4KB, ATP4A, HYOU1, SMCO2, TAF1D, TREML1, IL23A, HEXIM2, DAP3, SRSF7, DHTKD1, ZNF296, HSD3B1, CCDC51, TMT1A, ART4,
ADAM10, TRMT13, ATP5PD, DYNC1H1, SLC38A10, PRR13, CPEB3, KMT5A, SNORD73B, SSH2, LMTK2, CEBPZ, APOE, CGRRF1, RNF10, MON1A, LRRC56, FBXO7, SETD2, SH3TC2, AGTPBP1, AATF, EIF4H, LIMD1, GARS1,
PRPF39, ANKRD40, GPR183, DYRK3, ST3GAL6, SLC25A39, SMIM20, POU4F1, LUC7L, GJC2, VKORC1L1, EIF3G, TCP1, RABEP1, AMD1, ARF4, SYNE3, ZNF706, CDK5RAP3, FAM149B1, ROM1, ZFAND6, CCM2, PLIN2, WDR74,
SCAF1, LMF2, TREML4, MRPL52, CCDC127, PKD2L1, GSTZ1, NUCKS1, TREML2, DIP2B, RASA2, TSC22D3, RBP2, SUN2, C15orf62, VILL, SMPD3, SDHA, CD84, DNAH11, FIBCD1, IL17RA, FAHD1, CASP12, PLXNC1,
C1orf53, CNTROB, CTPS2, ENPP5, SLC25A37, ZNF410, ZNF346, CLYBL, GRAMD1C, SGO1, FBXL12, PNMA1, AFF4, TLK2, YLPM1, ZMAT1, ACSL1, PLA2G4C, PLEK, PCSK7, STAG2, PRDM11, ZNF878, SYT11, MIR2861,
CD3G, MYL12B, SLC22A15, BAZ1A, SPG21, PAPOLG, CAPZA1, SPAG5, KIF3A, HYCC1, DDX31, DTNB, GNA15, MTA1, FAM13B, TEN1, RBM5, UBE4A, FNDC5, FZR1, CEPT1, NDUFAB1, MPV17L2, C12orf71, PPP1R8,
BRF1, PTPRJ, ALAS2, SETD3, ARHGAP4, CAMKMT, MBP, HSPA4L, AKAP10, SLTM, MED26, FEZ2, SASS6, TSPAN17, GLG1, UBE2F, GSDMA, TM7SF3, LPXN, LILRA6, MIR210, XPA, C16orf86, TMEM131L, YKT6,
PPBP, PPP2CA, ARMC8, ATAD5, GM2A, SLC2A9, SMTNL1, RCAN3, SMNDC1, RIPPLY3, MYB, KATNBL1, MED18, CCR1, PSME3, CENPC, INTS6L, AKT3, MIR9-2, FAF1, KEL, GLT8D1, ARID3B, SYP, ZDHHC20,
SEPTIN7, ITGA2B, NEK8, ZNF830, CTDNEP1, CYTH3, MYCBP, SEPTIN1, SEPTIN2, PLEKHO1, DR1, CDK9, CSF2RBP1, AOX1, CRIP2, EIF4ENIF1, NQO1, PLSCR2, FAM193A, RGS14, PTGIR, HNRNPAB, PAK6, CLHC1, LNPK,
TM9SF1, KBTBD8, PSMD11, TATDN2, SNORD19, GNG5, RIT1, USP49, VCL, NPLOC4, INPP5F, RFLNB, CHCHD3, PRPS1, HSP90AB1, POP1, MIR98, HERC1, TIMM8A, BOD1L1, EXOC5, GOPC, BIRC5, TKT, ST3GAL5,
TMEM127, POLA2, MYL9, GNL2, SGK3, NT5M, C5orf22, AP5S1, NTN3, SOS1, GMPS, SELENOW, H4C16, HES1, EDEM3, GCLM, MAP3K14, AGFG1, PRMT2IP, SMCO1, TIGIT, MIR3960, PKD1L2, RUNDC1, FANCL,
BIN2, LIMS1, RAB5A, AP1AR, KDM6B, H2BC17, ACBD7, MED20, GPS2, TAFAZZIN, INCA1, NEK11, H1-3, RDH11, AMZ2, BTK, DAPP1, PLTP, TALDO1, RHD, DMXL2, MIER3, CAPZB, POLR1C, TMEM60,
SPPL3, VPS54, PTP4A2, EZH2, AFG1L, TNFRSF12A, CYBC1, TFAM, LRP6, UBALD2, ERMP1, ARMCX5, CIAO1, FBL, LYL1, IMPA2, ATP11B, ZKSCAN1, FBXW7, BMPR2, MOCS1, U2SURP, GALNT1, TMEM253, ATP1B3,
UBA3, HSD17B10, NDST2, RIPK1, CRK, SUSD1, RETREG3, SLC46A1, SENP7, HRCT1, H3-3A, CCDC167, RNF145, DUSP14, GDF5, APEX2, PFKM, PHF23, HDHD5, COA5, AKAP9, ENDOD1, MTFR1, TMEM170B, RUSF1,
ZPBP, BTBD10, ZSCAN2, CLN6, SNAP23, EIF5A, PAIP1, HTATIP2, GPATCH8, KLHL24, PTPN12, CARM1, SYNJ1, COMMD8, ABCG4, TENT5D, USP46, ATF7IP, PGS1, PIF1, OTUD5, BTD, DLG4, TASL, GP5,
ABHD12, NCAPG, MPC1, B4GALT5, CRYBB1, IST1, MIR21, ZBTB42, PHF10, ARHGAP19, DRAM2, RIDA, SCYL2, PLN, SWAP70, CDC50A, NHLRC4, EBAG9, EYA3, GRB2, B3GNT4, CFAP119, COMMD2, APLP2, DYNC2I1,
ZFP36L2, ARNT, CLPX, HTT, PSMD3, MOB3A, ZC2HC1C, ZNF512B, DCAF6, SLC48A1, CNIH4, TRAPPC6B, G6PC3, HECTD1, TNIP1, BRIP1, RHBDF2, FLYWCH1, ADAT3, SLC4A7, WFDC11, NCKAP5L, METAP2, IL1B, TUBD1,
REPS1, ENKD1, CD3D, CRIP1, CAPZA2, HCCS, STX2, TKFC, THAP4, SRPRA, ANKRD49, KPNB1, FAM53A, TENT4B, TNNT2, FAM168A, MIR301A, ATP5PO, PML, FAAH, ANLN, YPEL2, RNF11, PFDN5, ERBB3,
CFL2, TUBG1, YPEL4, ELOA, CAMK2G, SDF2, CALHM2, SLURP1, DCUN1D5, EXOC6, TMCC2, TWF1, AASDHPPT, ACTR10, SLIRP, TAX1BP3, LST1, ZZEF1, PNRC2, TMEM135, MAP3K4, C15orf40, DENND4A, PLCB3, TBC1D5,
RASL11B, POPDC2, NFE2L1, PDPK1, SACK1G, CDKL3, BNIP1, HMG20A, TTC19, IL17D, DDX50, DENND1C, AMPD2, MYL12A, RECQL, FRRS1, CEP68, AP2M1, PIK3R4, H4C6, NUDT14, SIMC1, SLC25A33, PPP1R35, GRAP2,
PPP1R12C, LCP2, CACNB1, NAB1, NR2F1, HORMAD2, NEK9, OSBPL9, VPS9D1, C1QTNF2, MRPL4, GNA13, MAN2C1, ICAM1, WDR26, ARHGDIG, ZFAND5, FAM199X, TBC1D2B, SRSF5, ALS2, CENPK, CPD, MMUT, TUBB1,
TP53INP1, HLTF, CDK17, BTBD19, PPP1R1B, UNC5CL, LETM2, FANCE, TRAPPC1, NPRL3, CCT6B, FOXJ3, TSPAN5, ARPP19, REEP6, AZIN1, CIAO2A, CDC37, ALDOA, AFG2A, TMED5, PDCD4, DOCK7, SNX15, LANCL2,
TASOR, ATAD2B, FIGNL1, GABBR1, TAP2, CREBRF, SESN2, TMA7, SNX27, ZRANB2, GET4, PAIP2, A3GALT2, CD81, NEU1, NUDT3, ANXA6, RAD54L2, CRTAP, SERAC1, PRELID3B, VPS13B, KIF15, NUP88, ESPNL,
EPM2AIP1, GLO1, TMOD3, MRGPRE, FAR1, TDG, TADA1, CPT2, MARCHF5, EMC9, TTC7A, C15orf61, FBXW11, ECI1, NCOA4, MYO1C, FAM167B, PGAP2, PLPP7, XK, PLOD1, DNAJC7, PKIG, KDELR2, SKIC8,
SCAF11, ZSWIM7, CDCA4, GDPD1, GLUD1, WSB1, USP42, SUPT16H, TRIM15, SKP1, FOSL1, PKNOX1, DORIP1, TRIM35, PRKAR1A, RFT1, TERC, HMGN1, POLN, ARMC9, CTNNA3, RABGEF1, ZNF398, EIF1AX, PLGRKT,
NUP58, STAT5B, SPATA33, NMT2, CHIC2, PACS2, AIF1, IP6K2, CENPV, TMEM158, METTL4, ARF1, UNC50, WDHD1, SLC25A19, MAPK1IP1L, CCNT1, SFMBT1, MRPL14, ZHX1, GATAD2B, NEDD4, CEP350, CDC6, MLLT11,
AP4S1, TNIP2, NDEL1, CEP57, SDE2, NTAQ1, FKBP4, ELOVL1, CNIH2, SMIM14, PSMG2, MEX3A, AGAP3, SAP30BP, USP34, MYO5A, CTRL, HBB, RFWD3, RASSF1, USP9X, PIAS3, SFT2D1, DENND2D, DENND4C,
MAN2A2, FCGR2B, MSN, MCAM, PRKAR2B, NFKBIE, BORCS7, ZNRF3, NFKB1, CPT1B, NFXL1, PER1, AP5M1, SSH1, ICAM4, MLH1, MYO9A, FDFT1, AURKB, SCFD2, PAFAH1B1, SSB, ACER2, GYPC, SMAD2,
BLOC1S4, MYO1D, GIPR, MBTD1, OSGIN2, RECQL5, YWHAB, WAPL, NATD1, RPL23A, TMED8, RGS11, NXN, SKA3, BLOC1S2, MED7, CCDC63, CBX3, GFPT1, SLC25A21, ANKRD37, ACTN4, SSR3, CLTRN, MARK3,
SHLD1, ZNF644, SLC7A1, FAM174A, RCOR1, BRCC3, GSTM4, AFTPH, TICAM1, WAS, DYNLT4, IFNGR2, RASGEF1C, HOMER1, PLEKHG3, ATG2A, DDX11, CDPF1, HSP90B1, NEURL1B, HID1, ZFAND3, GINM1, NEK4, PPIB,
IPO13, TXLNG, BIRC2, GXYLT1, P2RX7, SLC25A43, MIR744, PRPF3, ATP6V0C, PDE12, HACE1, ORC6, APOA1, ATAD1, AS3MT, CDKL5, SMC6, PEX13, TMEM164, WDR90, ACYP2, C3, AIFM1, CCNB1, NKRF,
TNS2, ING5, FBXO30, ZNF445, EIF3A, TMEM39B, ADISSP, EIF5, ZCCHC2, FASN, GTF3C3, MOK, SERPINB6, H1-8, GLRX, C1orf52, ATP1A1, PTGES3L, DDX39B, ATPAF2, REXO2, UQCRQ, RAB8B, PPP1R36, ANKFY1,
SLC25A12, RLIM, APEH, FSCB, MSMB, HLA-A, C5orf24, DDX6, SAMD10, PHF8, RPAIN, HDAC5, PHYHD1, ERMAP

Set: H3K4me1_MEL cell line_mm9_2
